GO term: cell surface receptor signaling pathway
Species: Schizosaccharomyces pombe
Database: Gene Ontology annotations
Description: The series of molecular signals initiated by an extracellular ligand binding to a receptor located on the cell surface. The pathway ends with regulation of a downstream cellular process, e.g. transcription.
Identifier: GO:0007166
Synonyms: cell surface receptor linked signal transduction; cell surface receptor linked signaling pathway; cell surface receptor linked signalling pathway
Parent terms: is a signal transduction
Aspect: biological process
Evidence codes: IC inferred by curator

Genes annotated directly (1):
- wsc1 (transmembrane receptor Wsc1): involved in, IC
